asparagine transmembrane transport
Homo sapiens, Gene Ontology annotations

The directed movement of asparagine across a membrane.

Identifier: GO:1903713
Parent terms: is a amino acid transmembrane transport; is a nitrogen compound transport; is a carboxylic acid transmembrane transport
Child terms with annotated genes: L-asparagine import across plasma membrane (1)
Aspect: biological process
Evidence codes: IEA electronic annotation; IMP mutant phenotype

Genes annotated directly (2):
- SLC38A3 (solute carrier family 38 member 3): involved in, IEA
- SLC38A5 (solute carrier family 38 member 5): involved in, IMP PMID:11243884
